Organism: Homo sapiens
Source: Enrichr library Elsevier Pathway Collection
Set type: genes taking part in a curated pathway
Resource: http://www.transgene.ru/disease-pathways/

Genes (17):
ADRA1A, ADRA1B, ADRA1D, CACNA1C, GNA11, GNAQ, ITPR1, KCNE1, PLCD1, PRKCE, RHOA, ROCK1, SCN10A, SCN9A, TGM2, TRPV1, TRPV2

Set: ADRA1 -> Ion Channels
